Organism: Homo sapiens
Source: GeneSigDB
Tissue: Breast
Study organism: Human
Platform: Illumina HumanWG 6 V1
Source paper: PMID 18497862, TableS31

Genes (134):
CSE1L, VN1R2, FXYD7, LDAH, MLLT1, PRPSAP2, NDUFS7, COPB1, C19orf12, PSMC6, RPUSD4, GNAS, UBE2V2, LILRA4, BFAR, ELP5, PIGA, SERINC1, IDO2, PKD1L2, MORF4L2, TBCE, ZNF239, ZNF426, ASCC3,
CHIC2, PNO1, VBP1, CTNNBL1, NAPA, ZNF410, THAP1, RPP21, POLR2J, TP73, AFG2B, CISH, PCM1, SMYD2, TBK1, GNL2, SLCO1A2, ELMOD3, RARS1, TRIM3, NPC2, POLDIP2, TYW2, KDR, PPP2R5E,
BAIAP2, PRR16, BCR, UCN3, PLAAT2, CEP20, MLH1, USH1G, USH2A, CCNT2, FOSL1, DHX16, ANAPC4, NFYA, ZNF394, DYNC1I2, FTSJ1, PIGW, PRLHR, CD79A, MFAP4, CYB561D1, HSDL2, MYH14, PRPF38A,
EMSY, FITM1, ELAC2, AC024575.1, DYNLT3, SDHD, GABRR1, TCTN3, ADRB2, RMND1, OLIG3, TMEM126A, PHOSPHO1, FAM131C, API5, CCDC138, NPR1, KRT15, INAFM1, BST2, EXT1, SMR3A, SAMD14, NSRP1, MSH5,
PSMB9, PHTF1, PAPPA2, HIPK4, ZNF408, CCNK, ORC3, RNF181, ISG20, CCL14, LYAR, TNFRSF13B, UTP14A, UTP25, DHX15, MAGED1, ZFR, TIMMDC1, WDR46, LRRFIP1, MCFD2, ASH2L, DBN1, POLR3F, IFI6,
FSAF1, COPS4, DCLRE1C, PODN, TNFAIP8, ZNF271P, UTF1, NUP133, HNRNPF

Signature: Breast_Waddell08_200genes_BRCA1trunc
Table S3. The top 200 significant genes from the comparison of BRCA1 Truncating vs BRCAX without an LCS
